Phenotype: abnormal skeletal muscle fiber size
Species: Rattus norvegicus
Database: Rat Genome Database, Mammalian Phenotype annotations
Description: anomaly in the size of the large multinucleated cells that make up the skeletal muscles
Identifier: MP:0009398
Synonyms: abnormal skeletal muscle fibre size
Parent terms: is a abnormal skeletal muscle fiber morphology
Child terms with annotated genes: increased skeletal muscle fiber size (1); decreased skeletal muscle fiber size (1)

Genes whose perturbation gives this phenotype (1):
- Dmd (dystrophin): PMID:41502415

Further genes annotated to more specific terms (1):
Mstn
